# Integrity 295303

Organism: Homo sapiens
Source: Probes & Drugs

Targets (11):
- DRD2 (dopamine receptor D2): cellular pActivity 6.68
- DRD3 (dopamine receptor D3): cellular pActivity 7.1
- HTR1A (5-hydroxytryptamine receptor 1A): biochemical pActivity 6.15; cellular pActivity 5.96
- HTR1B (5-hydroxytryptamine receptor 1B): biochemical pActivity 5.04; cellular pActivity 5.66
- HTR1D (5-hydroxytryptamine receptor 1D): cellular pActivity 6.14
- HTR1E (5-hydroxytryptamine receptor 1E): biochemical pActivity 5.38
- HTR1F (5-hydroxytryptamine receptor 1F): cellular pActivity 5.6
- HTR2A (5-hydroxytryptamine receptor 2A): biochemical pActivity 7.04
- HTR2C (5-hydroxytryptamine receptor 2C): biochemical pActivity 7.64
- HTR6 (5-hydroxytryptamine receptor 6): biochemical pActivity 8.68; cellular pActivity 8.68
- HTR7 (5-hydroxytryptamine receptor 7): biochemical pActivity 6.22; cellular pActivity 5.72
